PMC2783351 F2
Homo sapiens, Enrichr library PFOCR Pathways 2023

Study: PMC2783351
Set type: genes read from a pathway figure of a published paper
Resource: https://pfocr.wikipathways.org/

Genes (9):
CD14 IRAK1 IRAK4 MYD88 TAB2 TAB3 TIRAP TLR4 TRAF6
